Organism: Homo sapiens
Source: miEAA, miRPathDB KEGG mature

microRNAs (38):
- hsa-miR-10b-3p
- hsa-miR-1227-5p
- hsa-miR-1233-5p
- hsa-miR-124-3p
- hsa-miR-126-3p
- hsa-miR-129-1-3p
- hsa-miR-133b
- hsa-miR-138-5p
- hsa-miR-139-5p
- hsa-miR-143-3p
- hsa-miR-144-5p
- hsa-miR-145-5p
- hsa-miR-146a-5p
- hsa-miR-181a-5p
- hsa-miR-199a-3p
- hsa-miR-200c-3p
- hsa-miR-214-3p
- hsa-miR-218-5p
- hsa-miR-224-5p
- hsa-miR-29a-3p
- hsa-miR-30c-5p
- hsa-miR-3927-5p
- hsa-miR-409-5p
- hsa-miR-425-5p
- hsa-miR-4720-5p
- hsa-miR-4799-3p
- hsa-miR-494-5p
- hsa-miR-5588-5p
- hsa-miR-585-3p
- hsa-miR-603
- hsa-miR-663a
- hsa-miR-668-3p
- hsa-miR-6762-5p
- hsa-miR-6786-5p
- hsa-miR-6845-3p
- hsa-miR-6845-5p
- hsa-miR-7109-3p
- hsa-miR-9-3p

microRNA set: Axon guidance
